# Nr5a2

Organism: Mus musculus
Source: miEAA, miRTarBase mature

microRNAs (7):
- mmu-miR-134-5p
- mmu-miR-186-5p
- mmu-miR-759
- mmu-miR-361-5p
- mmu-miR-3969
- mmu-miR-3090-3p
- mmu-miR-1933-3p
